# ZNF320 (zinc finger protein 320)

Organism: Homo sapiens
Source: ChEA3 tissue library, circulatory
Content: genes co-expressed with the factor in samples of this tissue

Co-expressed genes (300):
SH2D3A ZNF674 ERBB3 MCOLN3 ZNF665 ZNF829 SPIRE2 ZNF527 ZNF566 PIAS2 ZNF568 ZNF826P HCAR1 ZNF850 HYKK RSKR ZNF383 ZNF891 WDR31 METTL21A MCF2L2 PGBD4 RP11-111M22.2 ZNF7 ZFP82
TFAP4 GPLD1 TOGARAM2 DNAL1 TTC19 RNASEH2B KLC3 NPFFR1 KIR3DX1 DENND2C EML6 FAM227A MDM4 CA5A PTGES3L EXOSC6 ZNF713 SRGAP1 FAAP24 GDAP2 FBXO48 PSD4 ZNF493 SAG ZNF773
ZNF844 ZNF382 ZCCHC8 MMS22L GIPR ZNF570 RIMS2 NANOG SUZ12P1 CYP3A5 PTGR3 MAP3K13 CHRNA7 RO60 QPRT FRRS1L DMAC2L BDH1 CEP43 NT5DC3 SEPTIN14 CATSPER2 ZNF273 AP003068.18 TCEANC
MAP3K9 PTBP2 TSLIG3C LRRC74B ZNF875 MAPKAPK5 SLC44A3-AS1 ZNF611 RP11-307A17.2 SEC14L6 TMEM67 DPY19L1P1 KLHL33 TLK1 DISP2 ZNF660 CFAP68 ATG10 ZSCAN5A OPRD1 RP11-10O17.1 ZNF766 SMYD4 ZNF419 ZNF540
TSPAN19 ABHD18 TRMT9B NUGGC TRAPPC2 ANKS4B CA13 CTC-281F24.3 RP11-231P20.2 GTF2IRD2 MRPL42 ZNF385C SFI1 ZNF121 SPPL2A ZNF556 SLC14A2 FAM221A C3orf70 FSD2 INAVA KIF6 ZNF835 ZNF234 CORO2A
ZBTB8B KCNA7 CCL28 PCBD2 UBE3D MEIOC EEF1AKMT2 RP11-286N22.8 FZD3 ELAPOR1 IPO5P1 SLC35E3 RP5-1198O20.5 RC3H1 XPNPEP3 HLA-DQA1 SLC25A16 STXBP4 KCNJ14 ZNF492 ZNF714 ALG14 ZNF101 TIMM23B TRIM72
SLC4A5 GCNT3 ADGRD2 NCMAP SCAND2P SEC14L5 SETD6 CSMD3 ZNF813 FOXL2NB PPM1K ASB3 TYW5 GSTO2 ZNF396 ZNF432 HSPBAP1 ETFBKMT AMY2B CYP27C1 CGAS LAT2 NAPG UQCRHL CDC20B
THAP5 SLC24A4 CYP4F8 CARF CYP1A2 TNRC6B TMEM266 PCDHGA8 C12orf60 RP11-762H8.2 ZNF736 HACE1 CASP8 BCAS4 HINFP GJC1 LRRC19 LILRA2 AMN1 ZNG1E AKAP5 PLA2G4D CNOT2 NUBPL CROCCP3
SCIN CA5B TCF23 MYO18A C5AR2 OGFRL1 MTHFD2L TMEM144 NCAM1 SLC35D4 ZNF224 TRIML2 AP4S1 ZNF788P SLC35A3 RRAGD TMEM116 DUSP19 ARIH1 C15orf40 ETNK1 GTPBP10 TMC4 INPP5B C3orf62
ZFAND4 ZNF268 LCN15 AC010287.1 DSC2 PLEKHA5 PXYLP1 TRMT10B PTAFR ZC3H12B ZBTB35 ZNF652 C2orf81 GABPB2 CCR4 MTX3 CPNE8 MYO15A ZNF793 GPM6B AC000367.1 ACTR3C SYCP3 SFXN2 RIC3
ACSF3 ILDR2 ACVR2B UNC13C THAP6 ZNF431 ATP1B2 NAALADL2 ZNF345 FBXL20 GPR85 WDR93 CHDH DOP1B WDR17 PLA2G2D CDKL1 DR1 DUSP28 PCDHGB8P FBXO27 CATSPERG L2HGDH ZNF662 ZNF765
RUFY2 RCAN3 ZNF789 GANC OTULIN PRDM7 RHD RPP14 MOGAT3 ALG10B SRGAP3 SDK2 ESR2 ZNF333 CTCFL CHRM5 ZNF200 ZNF385D PLXDC1 PDE6A UBE2W ZNF738 TTC39B ZNF677 ZNF490
